serous
Homo sapiens, Harmonizome dataset GeneRIF Biological Term Annotations

Set type: biological term
Association: gene-biological term associations from literature-supported statements describing functions of genes
Measurement: association by literature curation

Genes (277):
ABCB1, AGR2, AGR3, AKT1, ALDH1A1, ALK, ANXA4, APEX1, APOA1, APOBEC3B, AR, AURKA, AURKB, AXIN2, BAX, BCL2, BMP4, BPIFA1, BRAF, BRCA1, BRCA2, BSG, BUB1, C1QBP, CA9,
CALB2, CALD1, CAPG, CASP3, CATSPERZ, CCND1, CCNE1, CD24, CD34, CD44, CDC25B, CDH1, CDK4, CDK6, CDKN1A, CDKN2A, CDKN2D, CDX2, CFH, CFTR, CHEK2, CHGA, CHI3L1, CHST2, CIP2A,
CLDN3, CLDN4, CLDN5, CLU, CNN1, CRABP1, CSE1L, CST3, CTAG1B, CTNNB1, CTSB, CTSD, CTSL, CXCL10, CXCL8, DDR1, DEK, DKK1, DNMT1, DOCK1, EBAG9, EFNA1, EGF, EGFR, EIF6,
ELAPOR1, ELMO1, ELN, EMSY, EPCAM, EPHA2, EPHB1, ERBB2, ERCC1, ESR1, ESR2, ESRRA, EZH2, FAS, FBXW7, FERMT3, FGF1, FGF9, FGFR4, FKBP10, FOLR1, FOXM1, FOXP3, FRAT1, FSCN1,
GAB2, GATA3, GLI1, GRIA2, GSC, GSTM1, GSTT1, HES1, HLA-DMB, HMGA2, HNF1B, HOXB13, HOXB5, HOXB8, HRAS, HSPD1, HSPE1, IFNG, IGF1R, IGF2, IGF2BP2, IGF2BP3, IKZF1, IL1R1, INHA,
ISG15, ITGAE, ITGB3, KDR, KIF14, KIT, KLK10, KLK6, KRAS, L1CAM, LAMC1, LEP, LGALS3, MAD2L1, MAGEA4, MAL2, MAP2K4, MAP3K3, MCM3, MCM7, MIR106A, MIR182, MIR195, MIR200C, MIR217,
MIR30A, MIR30E, MIR31, MIR484, MIR497, MIR506, MIR642A, MIRLET7B, MKI67, MMP14, MMP2, MMP7, MMP9, MRE11, MS4A1, MSLN, MT3, MTDH, MUC16, MUC4, MUC5AC, MVP, MYCN, NAMPT, NANOG,
NASP, NDC80, NDUFS3, NES, NF1, NFE2L2, NKX2-1, NME1, NOS2, NOTCH3, NPM1, NSD2, NTRK2, NUF2, OPCML, OVGP1, PAK1, PARP1, PAX2, PAX8, PCNA, PDCD4, PDCD5, PDIA3, PGR,
PI3, PIK3CA, PKN1, PLXNB1, PODXL, POLB, POSTN, PPP2R1A, PRAME, PRDX1, PRKDC, PTEN, PTGS2, PTN, PTRH2, RAC1, RAF1, RB1, RBL2, RELA, RET, RHOA, RHOC, RP1L1, RSF1,
S100A1, SALL2, SDC1, SELENBP1, SEPTIN9, SERPINA5, SFN, SFRP4, SIK2, SLC26A4, SLC2A1, SRA1, STK11, TACSTD2, TCEAL7, TERT, TFF3, TGFB1, TGFBI, TGFBR2, THY1, TIA1, TIMP1, TIMP2, TMEM259,
TNF, TOP2A, TP53, TP63, TP73, TUBB3, UBE4A, UBR5, USP14, USP2, VASH2, VEGFA, VEGFB, VGLL3, VIP, VTCN1, WDFY2, WEE1, WFDC2, WNT11, WNT5A, WT1, XDH, XIAP, ZEB2,
ZMYND10, ZNF385B
